microRNA set: syntaxin-1 binding (GO:0017075)
Species: Homo sapiens
Database: miEAA, GO Annotations indirect mature

microRNAs (321):
hsa-let-7a-5p hsa-let-7b-5p hsa-let-7c-5p hsa-let-7d-5p hsa-let-7e-5p hsa-let-7f-5p hsa-let-7g-5p hsa-let-7i-5p hsa-miR-1-3p hsa-miR-100-5p hsa-miR-103a-2-5p hsa-miR-103a-3p hsa-miR-107 hsa-miR-122-5p hsa-miR-1224-3p hsa-miR-1225-3p hsa-miR-124-3p hsa-miR-1248 hsa-miR-125a-3p hsa-miR-1260a hsa-miR-1260b hsa-miR-1262 hsa-miR-1267 hsa-miR-1277-5p hsa-miR-128-3p
hsa-miR-1281 hsa-miR-1286 hsa-miR-1293 hsa-miR-1299 hsa-miR-1304-3p hsa-miR-1307-3p hsa-miR-130a-3p hsa-miR-130b-3p hsa-miR-130b-5p hsa-miR-1321 hsa-miR-133a-3p hsa-miR-1343-5p hsa-miR-136-5p hsa-miR-138-2-3p hsa-miR-141-3p hsa-miR-143-5p hsa-miR-147a hsa-miR-149-3p hsa-miR-152-5p hsa-miR-155-5p hsa-miR-15a-5p hsa-miR-15b-5p hsa-miR-16-5p hsa-miR-182-3p hsa-miR-1825
hsa-miR-185-5p hsa-miR-1908-5p hsa-miR-190a-3p hsa-miR-192-3p hsa-miR-192-5p hsa-miR-193b-3p hsa-miR-194-3p hsa-miR-195-5p hsa-miR-199a-5p hsa-miR-199b-5p hsa-miR-19a-3p hsa-miR-19a-5p hsa-miR-19b-1-5p hsa-miR-19b-2-5p hsa-miR-19b-3p hsa-miR-200a-3p hsa-miR-202-3p hsa-miR-203a-5p hsa-miR-205-3p hsa-miR-205-5p hsa-miR-206 hsa-miR-208a-5p hsa-miR-208b-5p hsa-miR-21-5p hsa-miR-212-5p
hsa-miR-214-3p hsa-miR-215-5p hsa-miR-218-5p hsa-miR-219b-3p hsa-miR-221-3p hsa-miR-2276-3p hsa-miR-25-3p hsa-miR-25-5p hsa-miR-26b-5p hsa-miR-27a-5p hsa-miR-29a-5p hsa-miR-29b-1-5p hsa-miR-301a-3p hsa-miR-301b-3p hsa-miR-302a-3p hsa-miR-302b-3p hsa-miR-302c-3p hsa-miR-302d-3p hsa-miR-302e hsa-miR-302f hsa-miR-3065-5p hsa-miR-30a-5p hsa-miR-3135b hsa-miR-3141 hsa-miR-3148
hsa-miR-3150a-3p hsa-miR-3154 hsa-miR-3157-5p hsa-miR-3175 hsa-miR-3194-5p hsa-miR-32-5p hsa-miR-3202 hsa-miR-323a-5p hsa-miR-331-3p hsa-miR-335-5p hsa-miR-33a-5p hsa-miR-33b-5p hsa-miR-34a-5p hsa-miR-3612 hsa-miR-3613-3p hsa-miR-363-5p hsa-miR-3652 hsa-miR-365a-3p hsa-miR-365b-3p hsa-miR-3664-3p hsa-miR-3666 hsa-miR-367-5p hsa-miR-3674 hsa-miR-3679-3p hsa-miR-3714
hsa-miR-372-3p hsa-miR-373-3p hsa-miR-374a-5p hsa-miR-374b-5p hsa-miR-375-3p hsa-miR-376c-3p hsa-miR-378a-3p hsa-miR-381-5p hsa-miR-382-5p hsa-miR-3910 hsa-miR-3920 hsa-miR-3925-3p hsa-miR-3934-5p hsa-miR-3943 hsa-miR-3974 hsa-miR-3978 hsa-miR-409-3p hsa-miR-4270 hsa-miR-4281 hsa-miR-4284 hsa-miR-4292 hsa-miR-4295 hsa-miR-4297 hsa-miR-4306 hsa-miR-4314
hsa-miR-432-5p hsa-miR-4423-5p hsa-miR-4428 hsa-miR-4430 hsa-miR-4433a-3p hsa-miR-4433a-5p hsa-miR-4441 hsa-miR-4449 hsa-miR-4455 hsa-miR-4458 hsa-miR-448 hsa-miR-4480 hsa-miR-4483 hsa-miR-4500 hsa-miR-4530 hsa-miR-4533 hsa-miR-4539 hsa-miR-454-3p hsa-miR-4638-5p hsa-miR-4644 hsa-miR-4652-3p hsa-miR-4667-5p hsa-miR-4669 hsa-miR-4671-3p hsa-miR-4675
hsa-miR-4678 hsa-miR-4690-3p hsa-miR-4691-5p hsa-miR-4695-5p hsa-miR-4699-3p hsa-miR-4700-5p hsa-miR-4701-3p hsa-miR-4708-3p hsa-miR-4716-3p hsa-miR-4722-5p hsa-miR-4723-5p hsa-miR-4725-5p hsa-miR-4728-5p hsa-miR-4739 hsa-miR-4741 hsa-miR-4747-5p hsa-miR-4756-5p hsa-miR-4766-5p hsa-miR-4768-3p hsa-miR-4772-5p hsa-miR-4776-3p hsa-miR-4778-3p hsa-miR-4782-5p hsa-miR-483-5p hsa-miR-495-3p
hsa-miR-495-5p hsa-miR-5011-5p hsa-miR-504-3p hsa-miR-504-5p hsa-miR-505-5p hsa-miR-5090 hsa-miR-5093 hsa-miR-510-5p hsa-miR-512-5p hsa-miR-515-5p hsa-miR-516b-5p hsa-miR-5193 hsa-miR-5196-3p hsa-miR-5196-5p hsa-miR-519a-3p hsa-miR-519b-3p hsa-miR-519c-3p hsa-miR-519e-5p hsa-miR-520a-3p hsa-miR-520b-3p hsa-miR-520c-3p hsa-miR-520d-3p hsa-miR-520e-3p hsa-miR-524-3p hsa-miR-525-3p
hsa-miR-532-5p hsa-miR-541-5p hsa-miR-544a hsa-miR-5580-3p hsa-miR-5581-5p hsa-miR-5683 hsa-miR-5685 hsa-miR-5688 hsa-miR-569 hsa-miR-5692a hsa-miR-5693 hsa-miR-5698 hsa-miR-5700 hsa-miR-5706 hsa-miR-582-3p hsa-miR-582-5p hsa-miR-597-3p hsa-miR-605-3p hsa-miR-607 hsa-miR-609 hsa-miR-6124 hsa-miR-6128 hsa-miR-615-3p hsa-miR-641 hsa-miR-6499-3p
hsa-miR-650 hsa-miR-6501-5p hsa-miR-658 hsa-miR-663a hsa-miR-6728-3p hsa-miR-6736-5p hsa-miR-6741-3p hsa-miR-6741-5p hsa-miR-6742-3p hsa-miR-6745 hsa-miR-6753-5p hsa-miR-6754-5p hsa-miR-6756-5p hsa-miR-6763-5p hsa-miR-6766-5p hsa-miR-6772-5p hsa-miR-6775-5p hsa-miR-6776-5p hsa-miR-6780a-3p hsa-miR-6785-5p hsa-miR-6787-5p hsa-miR-6789-3p hsa-miR-6791-3p hsa-miR-6791-5p hsa-miR-6792-3p
hsa-miR-6794-5p hsa-miR-6795-5p hsa-miR-6799-5p hsa-miR-6808-5p hsa-miR-6809-5p hsa-miR-6818-5p hsa-miR-6819-3p hsa-miR-6825-5p hsa-miR-6826-3p hsa-miR-6829-3p hsa-miR-6852-5p hsa-miR-6861-5p hsa-miR-6870-5p hsa-miR-6873-5p hsa-miR-6875-3p hsa-miR-6877-3p hsa-miR-6881-3p hsa-miR-6883-5p hsa-miR-6887-5p hsa-miR-6890-3p hsa-miR-6893-5p hsa-miR-711 hsa-miR-7111-3p hsa-miR-7111-5p hsa-miR-7113-5p
hsa-miR-7162-3p hsa-miR-744-3p hsa-miR-744-5p hsa-miR-7515 hsa-miR-764 hsa-miR-766-3p hsa-miR-7844-5p hsa-miR-7977 hsa-miR-8064 hsa-miR-8080 hsa-miR-8089 hsa-miR-8485 hsa-miR-873-5p hsa-miR-875-3p hsa-miR-877-3p hsa-miR-92a-3p hsa-miR-92b-3p hsa-miR-939-5p hsa-miR-940 hsa-miR-9500 hsa-miR-98-5p
